microRNA set: response to oxidative stress (GO:0006979)
Species: Rattus norvegicus
Database: miEAA, GO Annotations indirect mature

microRNAs (36):
- rno-miR-29b-3p
- rno-miR-16-5p
- rno-miR-15b-5p
- rno-miR-145-5p
- rno-miR-93-5p
- rno-let-7d-5p
- rno-let-7a-5p
- rno-miR-494-3p
- rno-miR-290
- rno-miR-195-5p
- rno-miR-9a-5p
- rno-miR-132-3p
- rno-let-7e-5p
- rno-miR-30b-5p
- rno-miR-200a-3p
- rno-miR-338-3p
- rno-miR-140-5p
- rno-miR-138-5p
- rno-miR-664-3p
- rno-miR-30a-5p
- rno-miR-133a-3p
- rno-miR-125a-5p
- rno-miR-20a-5p
- rno-miR-29b-1-5p
- rno-miR-27a-3p
- rno-miR-1-3p
- rno-miR-30c-5p
- rno-miR-199a-5p
- rno-miR-98-5p
- rno-miR-146a-5p
- rno-miR-350
- rno-miR-34a-5p
- rno-miR-181a-5p
- rno-miR-7a-5p
- rno-miR-181c-5p
- rno-miR-17-5p
